Organism: Homo sapiens
Source: miEAA, GO Annotations indirect mature

microRNAs (222):
hsa-let-7b-5p, hsa-miR-1-3p, hsa-miR-106a-3p, hsa-miR-106a-5p, hsa-miR-106b-5p, hsa-miR-1183, hsa-miR-1200, hsa-miR-1229-3p, hsa-miR-124-3p, hsa-miR-1249-5p, hsa-miR-1253, hsa-miR-1273h-5p, hsa-miR-128-3p, hsa-miR-1295b-5p, hsa-miR-1304-3p, hsa-miR-1307-3p, hsa-miR-1321, hsa-miR-135a-5p, hsa-miR-135b-5p, hsa-miR-140-5p, hsa-miR-141-3p, hsa-miR-1468-3p, hsa-miR-149-3p, hsa-miR-153-5p, hsa-miR-154-5p,
hsa-miR-17-5p, hsa-miR-181a-5p, hsa-miR-181b-5p, hsa-miR-181c-5p, hsa-miR-1825, hsa-miR-183-5p, hsa-miR-185-5p, hsa-miR-1912-3p, hsa-miR-1915-3p, hsa-miR-196a-5p, hsa-miR-196b-5p, hsa-miR-199a-5p, hsa-miR-199b-5p, hsa-miR-200a-3p, hsa-miR-200b-3p, hsa-miR-200c-3p, hsa-miR-203a-3p, hsa-miR-2054, hsa-miR-20a-5p, hsa-miR-20b-5p, hsa-miR-2115-3p, hsa-miR-24-3p, hsa-miR-25-3p, hsa-miR-302a-3p, hsa-miR-302b-3p,
hsa-miR-302b-5p, hsa-miR-302c-3p, hsa-miR-302d-3p, hsa-miR-302d-5p, hsa-miR-302e, hsa-miR-3074-5p, hsa-miR-30b-3p, hsa-miR-3150b-3p, hsa-miR-3173-3p, hsa-miR-3175, hsa-miR-3180-5p, hsa-miR-3185, hsa-miR-3189-5p, hsa-miR-32-5p, hsa-miR-331-3p, hsa-miR-331-5p, hsa-miR-335-5p, hsa-miR-338-3p, hsa-miR-3609, hsa-miR-3620-3p, hsa-miR-363-3p, hsa-miR-367-3p, hsa-miR-3689a-3p, hsa-miR-3689b-3p, hsa-miR-3689c,
hsa-miR-3692-3p, hsa-miR-372-3p, hsa-miR-373-3p, hsa-miR-375-3p, hsa-miR-378a-5p, hsa-miR-383-3p, hsa-miR-383-5p, hsa-miR-3927-3p, hsa-miR-423-3p, hsa-miR-425-3p, hsa-miR-4273, hsa-miR-4284, hsa-miR-429, hsa-miR-4293, hsa-miR-4306, hsa-miR-4323, hsa-miR-4324, hsa-miR-4325, hsa-miR-4434, hsa-miR-4510, hsa-miR-4516, hsa-miR-4520-2-3p, hsa-miR-4520-3p, hsa-miR-4529-3p, hsa-miR-4530,
hsa-miR-4531, hsa-miR-4638-5p, hsa-miR-4644, hsa-miR-4684-3p, hsa-miR-4698, hsa-miR-4699-5p, hsa-miR-4716-3p, hsa-miR-4720-3p, hsa-miR-4723-5p, hsa-miR-4726-3p, hsa-miR-4728-5p, hsa-miR-4739, hsa-miR-4756-5p, hsa-miR-4772-3p, hsa-miR-4772-5p, hsa-miR-4784, hsa-miR-4794, hsa-miR-4796-3p, hsa-miR-4800-3p, hsa-miR-4802-3p, hsa-miR-5001-3p, hsa-miR-5087, hsa-miR-519a-3p, hsa-miR-519b-3p, hsa-miR-519c-3p,
hsa-miR-519d-3p, hsa-miR-520a-3p, hsa-miR-520b-3p, hsa-miR-520c-3p, hsa-miR-520d-3p, hsa-miR-520e-3p, hsa-miR-526b-3p, hsa-miR-526b-5p, hsa-miR-544b, hsa-miR-548ah-5p, hsa-miR-548aj-5p, hsa-miR-548ao-5p, hsa-miR-548aw, hsa-miR-548ax, hsa-miR-548f-5p, hsa-miR-548g-5p, hsa-miR-548x-5p, hsa-miR-5589-3p, hsa-miR-564, hsa-miR-568, hsa-miR-5693, hsa-miR-5698, hsa-miR-5701, hsa-miR-5703, hsa-miR-603,
hsa-miR-6076, hsa-miR-6077, hsa-miR-6127, hsa-miR-6129, hsa-miR-6130, hsa-miR-6133, hsa-miR-6509-5p, hsa-miR-6511a-3p, hsa-miR-6511b-3p, hsa-miR-6512-3p, hsa-miR-664a-5p, hsa-miR-6720-5p, hsa-miR-6731-5p, hsa-miR-6739-3p, hsa-miR-6741-3p, hsa-miR-6746-5p, hsa-miR-6757-3p, hsa-miR-6758-5p, hsa-miR-6760-5p, hsa-miR-6761-5p, hsa-miR-6764-5p, hsa-miR-6770-5p, hsa-miR-6771-5p, hsa-miR-6778-3p, hsa-miR-6779-5p,
hsa-miR-6780a-5p, hsa-miR-6784-3p, hsa-miR-6785-5p, hsa-miR-6791-3p, hsa-miR-6794-5p, hsa-miR-6797-3p, hsa-miR-6797-5p, hsa-miR-6799-5p, hsa-miR-6829-3p, hsa-miR-6831-5p, hsa-miR-6836-3p, hsa-miR-6840-3p, hsa-miR-6849-3p, hsa-miR-6856-5p, hsa-miR-6862-3p, hsa-miR-6865-3p, hsa-miR-6870-5p, hsa-miR-6873-5p, hsa-miR-6883-5p, hsa-miR-6890-3p, hsa-miR-6891-5p, hsa-miR-7-5p, hsa-miR-7106-5p, hsa-miR-7111-5p, hsa-miR-7152-5p,
hsa-miR-7156-5p, hsa-miR-744-3p, hsa-miR-765, hsa-miR-7703, hsa-miR-7850-5p, hsa-miR-7977, hsa-miR-8063, hsa-miR-8068, hsa-miR-8085, hsa-miR-8485, hsa-miR-889-5p, hsa-miR-891a-3p, hsa-miR-891a-5p, hsa-miR-891b, hsa-miR-892b, hsa-miR-92a-3p, hsa-miR-92b-3p, hsa-miR-93-5p, hsa-miR-942-3p, hsa-miR-943, hsa-miR-944, hsa-miR-98-5p

microRNA set: G1 to G0 transition involved in cell differentiation (GO:0070315)
